# CD33

Organism: Homo sapiens
Source: Harmonizome dataset MSigDB Cancer Gene Co-expression Modules
Set type: co-expressed gene
Association: gene-gene associations by co-expression of genes across collections of microarray samples
Measurement: gene expression by microarray or RNA-seq

CD33 molecule.  (NCBI Entrez Gene Database, 945)

Genes (52):
ADA2, AP1S2, BST1, CASP1, CD14, CD163, CD1D, CD302, CD33, CD93, CFP, CLEC4A, CPPED1, CPVL, CTSS, CYBB, DUSP1, DUSP6, FCGR1A, FCN1, FES, FGL2, FOS, HK3, IER2,
IFI30, LGALS2, LILRA1, LILRA3, LILRA6, LILRB2, LILRB3, MAFB, MFSD1, MS4A6A, NAIP, NLRP3, NOD2, PLBD1, PPT1, PYCARD, RGS2, RNF130, SLC7A7, STX11, TBXAS1, TLR2, TLR8, TNFAIP2, TYROBP,
VCAN, VNN1

Link: http://www.broadinstitute.org/gsea/msigdb/cards/GNF2_CD33
